Disease: Juvenile-Onset Vitelliform Macular Dystrophy
Species: Homo sapiens
Database: DisGeNET, curated associations
UMLS: C2745945
Class: Disease or Syndrome

Associated genes (4):
- BEST1 (bestrophin 1): score 0.52; CTD, ORPHANET; 1 papers
- IMPG1 (interphotoreceptor matrix proteoglycan 1): score 0.30; CTD; 0 papers
- PRPH2 (peripherin 2): score 0.30; CTD; 0 papers
- IMPG2 (interphotoreceptor matrix proteoglycan 2): score 0.30; CTD; 0 papers
